Set: ige b cell receptor complex
Species: Homo sapiens
Database: Harmonizome dataset COMPARTMENTS Text-mining Protein Localization Evidence Scores
Description: An IgE immunoglobulin complex that is present in the plasma membrane of B cells and is composed of two identical immunoglobulin heavy chains of the IgE isotype and two identical immunoglobulin light chains and a signaling subunit, a heterodimer of the Ig-alpha and Ig-beta proteins. (Gene Ontology, GO_0071744)
Set type: cellular component
Association: protein-cellular component associations from automated text-mining of biomedical literature
Measurement: association by text-mining

Genes (47):
- C4B (complement C4B (Chido/Rodgers blood group))
- FCER2 (Fc epsilon receptor II)
- FCER1A (Fc epsilon receptor Ia)
- IL4 (interleukin 4)
- TPT1 (tumor protein, translationally-controlled 1)
- ZBTB48 (zinc finger and BTB domain containing 48)
- CLC (Charcot-Leyden crystal galectin)
- EPX (eosinophil peroxidase)
- CD40 (CD40 molecule)
- HDX (highly divergent homeobox)
- CD79A (CD79a molecule)
- PLVAP (plasmalemma vesicle associated protein)
- CD58 (CD58 molecule)
- CD63 (CD63 molecule)
- RNASE3 (ribonuclease A family member 3)
- IL33 (interleukin 33)
- C5AR1 (complement C5a receptor 1)
- CD19 (CD19 molecule)
- ADORA3 (adenosine A3 receptor)
- CMA1 (chymase 1)
- CD9 (CD9 molecule)
- BCR (BCR activator of RhoGEF and GTPase)
- CCL3 (C-C motif chemokine ligand 3)
- NPTN (neuroplastin)
- CD2 (CD2 molecule)
- CCL2 (C-C motif chemokine ligand 2)
- CD38 (CD38 molecule)
- TLR1 (toll like receptor 1)
- IL2 (interleukin 2)
- ID2 (inhibitor of DNA binding 2)
- PAX5 (paired box 5)
- DCT (dopachrome tautomerase)
- CD79B (CD79b molecule)
- ALB (albumin)
- IL5 (interleukin 5)
- CD209 (CD209 molecule)
- FLT3 (fms related receptor tyrosine kinase 3)
- CD33 (CD33 molecule)
- RXRA (retinoid X receptor alpha)
- PTGDS (prostaglandin D2 synthase)
- CSF2 (colony stimulating factor 2)
- ITGAM (integrin subunit alpha M)
- CCR2 (C-C motif chemokine receptor 2)
- MRC1 (mannose receptor C-type 1)
- CNTF (ciliary neurotrophic factor)
- CD4 (CD4 molecule)
- ITGAL (integrin subunit alpha L)
